Organism: Homo sapiens
Source: Harmonizome dataset GWAS Catalog SNP-Phenotype Associations
Set type: phenotype
Association: gene-phenotype associations by manual GWAS curation
Measurement: genetic association by data aggregation from genome-wide association and other genetic association studies

Genes (7):
- THADA (THADA armadillo repeat containing)
- YAP1 (Yes1 associated transcriptional regulator)
- HMGA2 (high mobility group AT-hook 2)
- DENND1A (DENN domain containing 1A)
- AOPEP (aminopeptidase O (putative))
- FSHR (follicle stimulating hormone receptor)
- INSR (insulin receptor)

Gene list: Polycystic ovary syndrome
OMIM mapping confirmed by DO. [SN]. (Human Disease Ontology, DOID_11612)
Link: https://www.ebi.ac.uk/gwas/search?query=Polycystic ovary syndrome
